# ZNF217 (zinc finger protein 217)

Organism: Homo sapiens
Source: ChEA3 tissue library, upper GI
Content: genes co-expressed with the factor in samples of this tissue

Co-expressed genes (300):
CITED4, NDST2, DNASE1L1, PIGCP1, TMEM229B, HERC2P10, TMSB4Y, ETF1, HNRNPKP2, FCRLB, LY75-CD302, GPAT3, TLCD4, AL513122.2, MOGS, NLRP6, SH3TC1, BMPR1AP1, NPIPB8, TNFRSF10D, EEF1A1P3, ARRDC2, AC007325.3, AC023491.1, PSME4,
CPNE9, ANKRD26P4, CMKLR1, CTD-2015B23.2, RP11-26H16.4, PGGT1BP1, TLDC2, TGM7, PROS2P, PPP1R14D, RP4-781L3.1, RPTN, PKHD1L1, DPY19L1P2, PLEKHB2, TAS1R1, KCNG3, WBP1L, MBOAT1, PIK3R5, ATP8B2, GCH1, PLCB3, ZNF319, SLC39A9,
TCAF1P1, SLC10A6, EDEM1, SLC45A3, ZNF324B, NCF2, IQGAP1, IL18R1, RP4-725G10.3, CORO6, CYP26A1, IL24, POM121B, NUP153, PDCD6IPP1, CHADL, ITGAM, PCGF5, ICAM5, ATP2A2, RIN3, PITPNB, COPG1, BRAT1, SETX,
ARMCX6, RP11-540D14.8, MMP14, PTPN23, ZDHHC5, TJP2, ZC3H11B, LONRF3, MROH7-TTC4, NCOA4, FURIN, KLHL11, LACC1, UBR7, MAPRE1, TRIM25, ILRUN, RP4-775C13.1, SYS1-DBNDD2, GSPT1, STRN, TXNDC11, GSR, CTB-60B18.23, NUS1P1,
EFHD2, CANX, ARHGEF11, ADAR, MTHFD2, TNKS2, XPO7, SLC35D1, AC009065.1, NPLOC4, RPL23AP17, CPD, RP5-877J2.1, IPO7P1, PODXL, SLC43A3, ALAS1, CASP3, EIF4G2, TIPE2, PFKFB3, TLR4, EEF2, FTH1P7, ADRB2,
SGMS2, SIAH2, VAC14, POLR2A, HDLBP, CCT6A2P, RNF169, MTOR, ACACA, CA2, PIM2, CD4, CNOT1, YBX1, WDR44, SLC43A1, APH1A, FAM199X, FMN1, AGTR1, MCL1, SLC6A6, KCTD10, TPI1P1, STAT1,
UHMK1, RAPGEF1, KLHL2P1, MICALL1, PABPC1, LRPPRC, DCAF12, AP2B1, MAT2A, SLC1A3, LARP4B, PPP6R1, SRMS, EXOC6B, FAM186B, BCL7B, STX1B, MTCO1P28, TFRC, BIVM-ERCC5, ITPRID2, PTPN18, HDGF, CD44, SLC38A10,
HIF1A, BCL6B, TMX2P1, YDJC, NUDT4B, NUDT4P2, PVRIG, PCNX3, NINJ2, ANAPC2, U2AF2, ATP13A3, EIF4G1, STAT5B, MCMBP, TCP1P1, STARD7, PARP4, THBD, GCN1, ACP5, TTLL13, MNDA, SEC16A, CTD-2554C21.1,
BAIAP2L1, P2RX1, ATXN2L, MINK1, CAND1, RPS2, EBI3, CLTC, RPL12P41, CS, PRRC2B, TMBIM6, RP3-341D10.1, RBM38, MAPK6, NFE2L3, MS4A6E, RP11-598P20.3, ATP1A1, KCNK13, UGGT1, CMPK1, PPP3R1, CSF2RB, INO80,
DCP2, NATD1, RPL30P7, AGFG1, APOBEC3F, EWSR1, SF3B1, RPL12P31, MOB1A, DNM1P47, MYO1E, DDX3X, CEBPB, STAT6, RP11-488C13.1, LMNB1, LGMN, B3GALT4, KIF13A, B4GALT5, ERMP1, ST20-MTHFS, SUMF2, KDM5D, GGT7,
DOCK2, TPT1P10, PROSER2, CAPRIN1, MSN, ISY1-RAB43, APP, RUSF1, AGPAT2, FASTKD4, GANAB, PRRC2A, EIF4A1, GTF2IP4, AC011290.5, PFKP, CD74, C4B_2, MAN2A2, NCAPD2, MS4A4A, PRKD3, LNX2, DPP7, AF228730.13,
HK2, PTK2B, RPS26P47, KCNJ5-AS1, SMARCD1, BIN3, CILP, RP11-147K6.1, GAA, PKDREJ, UBR5, DCANP1, GARS1, NUTM1, USP9X, PTPN22, CDK9, GOLGA3, WASF2, CCDC71, NPL, ABC13-47656900H15.1, KDM2A, IL13RA1, HECTD1
